Gene list: Bacterial Infections
Species: Homo sapiens
Database: Harmonizome dataset CTD Gene-Disease Associations
Link: http://ctdbase.org/detail.go?type=disease&acc=MESH:D001424
Set type: disease
Association: gene-disease associations by manual literature curation
Measurement: association by literature curation

Genes (51):
- TBCE (tubulin folding cofactor E)
- IL1B (interleukin 1 beta)
- TNF (tumor necrosis factor)
- CASP3 (caspase 3)
- IL6 (interleukin 6)
- NOS2 (nitric oxide synthase 2)
- BAX (BCL2 associated X, apoptosis regulator)
- ABCC2 (ATP binding cassette subfamily C member 2)
- BCL2 (BCL2 apoptosis regulator)
- CAT (catalase)
- PTGS2 (prostaglandin-endoperoxide synthase 2)
- ICAM1 (intercellular adhesion molecule 1)
- RELA (RELA proto-oncogene, NF-kB subunit)
- VCAM1 (vascular cell adhesion molecule 1)
- ALB (albumin)
- CYBA (cytochrome b-245 alpha chain)
- CASP9 (caspase 9)
- CYP3A4 (cytochrome P450 family 3 subfamily A member 4)
- IL10 (interleukin 10)
- TIMP1 (TIMP metallopeptidase inhibitor 1)
- PARP1 (poly(ADP-ribose) polymerase 1)
- CASP8 (caspase 8)
- IFNG (interferon gamma)
- PGD (phosphogluconate dehydrogenase)
- TP53 (tumor protein p53)
- ABCB11 (ATP binding cassette subfamily B member 11)
- IGFBP3 (insulin like growth factor binding protein 3)
- CCL2 (C-C motif chemokine ligand 2)
- VEGFA (vascular endothelial growth factor A)
- SOD2 (superoxide dismutase 2)
- CCNG1 (cyclin G1)
- CXCL1 (C-X-C motif chemokine ligand 1)
- STAT1 (signal transducer and activator of transcription 1)
- CLU (clusterin)
- NFKBIA (NFKB inhibitor alpha)
- B2M (beta-2-microglobulin)
- TAGLN (transgelin)
- JUN (Jun proto-oncogene, AP-1 transcription factor subunit)
- MT1A (metallothionein 1A)
- DHFR (dihydrofolate reductase)
- IGFBP5 (insulin like growth factor binding protein 5)
- MPO (myeloperoxidase)
- CDK6 (cyclin dependent kinase 6)
- CALR (calreticulin)
- AGT (angiotensinogen)
- CASP7 (caspase 7)
- ANXA1 (annexin A1)
- FYN (FYN proto-oncogene, Src family tyrosine kinase)
- TGFB1 (transforming growth factor beta 1)
- MDM2 (MDM2 proto-oncogene)
- ABCG2 (ATP binding cassette subfamily G member 2 (JR blood group))
